Organism: Rattus norvegicus
Source: Alliance of Genome Resources disease annotations
Evidence codes: IEA electronic annotation

Associated genes (1):
- Dcdc2a (doublecortin domain containing 2a): implicated via orthology, IEA based on DCDC2 (Hsa)

Disease: nephronophthisis 19
A nephronophthisis that has material basis in homozygous or compound heterozygous mutation in the DCDC2 gene on chromosome 6p22.
Identifier: DOID:0111126
Synonyms: NPHP19
Parent terms: is a nephronophthisis
